decreased cortical ventricular zone cell density
Mus musculus, Mouse Genome Informatics, Mammalian Phenotype annotations of single-gene genotypes

reduction in the density of cells in the cortical ventricular zone

Identifier: MP:0014561
Synonyms: reduced cortical venrticular zone cell density; reduced VZ cell density
Parent terms: is a abnormal cortical ventricular zone cell density

Genes whose perturbation gives this phenotype (1):
- Sptan1 (spectrin alpha, non-erythrocytic 1): Sptan1<Gt(RRQ171)Byg>/Sptan1<Gt(RRQ171)Byg> PMID:22159418
